Organism: Homo sapiens
Source: Harmonizome dataset TargetScan Predicted Conserved microRNA Targets
Set type: microRNA
Association: target gene-microRNA associations predicted using conserved miRNA seed sequences
Measurement: association by computational motif search

Genes (5):
- ZFYVE26 (zinc finger FYVE-type containing 26)
- SMG1 (SMG1 nonsense mediated mRNA decay associated PI3K related kinase)
- FLRT3 (fibronectin leucine rich transmembrane protein 3)
- CLYBL (citramalyl-CoA lyase)
- FJX1 (four-jointed box kinase 1)

Gene set: hsa-miR-585
microRNA 585. microRNAs (miRNAs) are short (20-24 nt) non-coding RNAs that are involved in post-transcriptional regulation of gene expression in multicellular organisms by affecting both the stability and translation of mRNAs. miRNAs are transcribed by RNA polymerase II as part of capped and polyadenylated primary transcripts (pri-miRNAs) that can be either protein-coding or non-coding. The primary transcript is cleaved by the Drosha ribonuclease III enzyme to produce an approximately 70-nt stem-loop precursor miRNA (pre-miRNA), which is further cleaved by the cytoplasmic Dicer ribonuclease to generate the mature miRNA and antisense miRNA star (miRNA*) products. The mature miRNA is incorporated into a RNA-induced silencing complex (RISC), which recognizes target mRNAs through imperfect base pairing with the miRNA and most commonly results in translational inhibition or destabilization of the target mRNA. The RefSeq represents the predicted microRNA stem-loop. [provided by RefSeq, Sep 2009] (NCBI Entrez Gene Database, 693170)
Link: http://www.targetscan.org/cgi-bin/targetscan/vert_70/targetscan.cgi?mirg=hsa-miR-585
